cellular response to nitrosative stress
Candidozyma auris, Gene Ontology annotations

Any process that results in a change in state or activity of a cell (in terms of movement, secretion, enzyme production, gene expression, etc.) as a result of a nitrosative stress stimulus. Nitrosative stress is a state often resulting from exposure to high levels of nitric oxide (NO) or the highly reactive oxidant peroxynitrite, which is produced following interaction of NO with superoxide anions.

Identifier: GO:0071500
Parent terms: is a response to nitrosative stress; is a cellular response to chemical stress
Aspect: biological process
Evidence codes: IEA electronic annotation

Genes annotated directly (2):
- B9J08_002657: acts upstream of or within, IEA
- B9J08_002691: acts upstream of or within, IEA
